# Myasthenic syndrome congenital slow-channel

Organism: Homo sapiens
Source: Enrichr library Rare Diseases GeneRIF ARCHS4 Predictions
Set type: genes associated with a disease
Resource: https://www.ncbi.nlm.nih.gov/gene/about-generif

Genes (200):
CAVIN2, MYL4, VASH2, CAVIN3, MSRB3, CRIM1, VAMP5, CLIC4, MYL6B, SSPN, AXL, PRR16, SAR1A, RTN2, VGLL2, SRPX2, FKBP1A, SSR3, CHRND, DUSP13B, DDAH1, TNNT1, IP6K3, FITM1, CFL2,
PRKAG3, ANXA5, ANXA2, SRPK3, ANKRD1, PDCD1LG2, VEGFC, CDV3, CDC42EP3, ADAM19, MYO18B, MAMDC2, ADAMTS5, EHD2, CALU, GPX8, MRAS, EME1, TRAM2, CMKLR2, LIMA1, RBMS2, TNNC1, ABI3BP, NAV3,
WNT5B, FHL2, OSTC, MYL1, CAV3, HSPB2-C11orf52, ACTA2, BNC2, PSMB6, UNC45B, ENO3, WWTR1, SOX17, RPS19P1, TTC4P1, HSPB3, INPP4B, REXO2, CYB5R1, MYBPH, CD59, SELENOW, MYL12A, EPS8, LGALS1,
PLIN3, CHRNA1, POLR2L, CAV2, KLHL41, CAP2, KLHL30, CACNG1, RPL19P18, RP11-366I13.3, OPN1SW, B3GALT2, TRIP4, TNNI1, HEYL, CHRNG, ACOT9, RP1-302G2.5, IFNA20P, P2RX6, AK1, ARSJ, MYPN, AFAP1L1, PDLIM3,
FRMD6, MYMK, CCDC9B, CDH15, MYL6, NT5E, NNMT, TBX15, MYF6, GAPDHP14, THBS1, RDH5, LATS2, JAM3, BEAN1, NUAK1, COMMD10, UBE2V1, ITGA7, MYOD1, FNDC5, CALHM5, PRPF18, MUSK, TGFB1I1,
ABLIM3, LMO7, ACTC1, RBMS3, PALLD, PPIC, DSEL, TRIM55, SCN5A, CAVIN1, COPS6, TNNT3, TULP3, SGCB, TMEM233, ULBP2, ADAMTSL1, SEPTIN11, RBM24, JPH2, SPARC, EEF1E1P1, S100A16, ANXA2P2, SETD7,
AC027612.6, TAX1BP3, PDGFC, MYF5, CASQ2, NEXN, RP11-301G23.1, DAB2, MSTN, RP4-796I17.5, TNNC2, ITGB1BP2, SIX1, TUBB6, PDLIM4, LMO7DN, CCBE1, AC093616.4, MYL11, DNAJB4, OLFML2A, MYL12B, STARD13, TNNT2, C1orf198,
FERMT2, TPM2, RAPSN, HACD1, COX6A2, SYNPO2, MFAP5, SGCA, HSPB2, FKBP9, LRRC17, CAVIN4, ZNF106, PARVA, CD63, BAG2, P2RX5-TAX1BP3, MYOG, CDH13, RPL32P33, FOXC2, P4HA2, ASB5, FAM114A1, ILK
